alpha-1,3-galactosyltransferase activity
Canis lupus familiaris, Gene Ontology annotations

Catalysis of the transfer of a galactose residue from a donor molecule, such as GDP-galactose or UDP-galactose, to an oligosaccharide, forming an alpha-(1->3) linkage.

Identifier: GO:0001962
Parent terms: is a galactosyltransferase activity
Aspect: molecular function
Evidence codes: IEA electronic annotation

Genes annotated directly (1):
- A3GALT2 (alpha 1,3-galactosyltransferase 2): enables, IEA
